Respiratory system_CT1_mucosal invariant T cell
Homo sapiens, Harmonizome dataset HuBMAP ASCT+B Annotations

Link: http://purl.obolibrary.org/obo/CL_0000940
Set type: cell type
Association: gene-cell type associations from curated genetic association studies
Measurement: association by various assays and literature curation

Genes (8):
- CD3E (CD3 epsilon subunit of T-cell receptor complex)
- CD53 (CD53 molecule)
- CORO1A (coronin 1A)
- IL7R (interleukin 7 receptor)
- KLRB1 (killer cell lectin like receptor B1)
- KLRG1 (killer cell lectin like receptor G1)
- PRF1 (perforin 1)
- PTPRC (protein tyrosine phosphatase receptor type C)
